Organism: Homo sapiens
Source: CellMarker 2.0
Tissue: Blood
Condition: normal

Marker genes (1):
- GNLY (granulysin): experiment (PMID 33472616)

Cell type: CD3/CD28-stimulated NK cell, Blood
Papers: No detectable alloreactive transcriptional responses under standard sample preparation conditions during donor-multiplexed single-cell RNA sequencing of peripheral blood mononuclear cells. BMC biology 2021 (PMID 33472616)
